# muscle hypoplasia

Organism: Mus musculus
Source: Mouse Genome Informatics, Mammalian Phenotype annotations of single-gene genotypes

decrease in the number of normal cells in normal arrangement in the muscle, typically resulting in decreased size

Genes whose perturbation gives this phenotype (8):
- Igf1r (insulin-like growth factor I receptor): Igf1r<tm1Arge>/Igf1r<tm1Arge> PMID:8402901
- Myog (myogenin): Myog<tm1Whk>/Myog<tm1Whk> PMID:8393145; Myog<tm1Yin>/Myog<tm1Yin> PMID:8393146; Myog<tm2Whk>/Myog<tm2Whk> PMID:10075840; 2 more
- Pitx1 (paired-like homeodomain transcription factor 1): Pitx1<tm1Rsd>/Pitx1<+> PMID:21775501
- Fgfrl1 (fibroblast growth factor receptor-like 1): Fgfrl1<tm1True>/Fgfrl1<tm1True> PMID:17986259
- Samd4 (sterile alpha motif domain containing 4): Samd4<m1Btlr>/Samd4<m1Btlr> PMID:24799716
- Ski (ski proto-oncogene): Ski<tm1Cco>/Ski<tm1Cco> PMID:9284043
- Six1 (sine oculis-related homeobox 1): Six1<tm1Mair>/Six1<tm1Mair> PMID:12668636
- Igf1 (insulin-like growth factor 1): Igf1<tm1Arge>/Igf1<tm1Arge> PMID:12591604

Further genes annotated to more specific terms (6):
Tgfa, Met, Hnrnpa1, Gab1, Cacna2d2, Nf1

Identifier: MP:0000734
Synonyms: hypoplastic muscle
Parent terms: is a abnormal muscle morphology
Child terms with annotated genes: hypaxial muscle hypoplasia (2); skeletal muscle hypoplasia (4)
